# GOBP_NEGATIVE_REGULATION_OF_IMMATURE_T_CELL_PROLIFERATION_IN_THYMUS

Organism: Mus musculus
Source: MSigDB 2026.2.Mm, GO biological process

negative regulation of immature T cell proliferation in thymus

Members (5):
Erbb2 Cdkn2a Bmp4 Ihh Tmem131l

Exact source: GO:0033088
